oligosaccharide catabolic process
Candida albicans SC5314, Gene Ontology annotations

The chemical reactions and pathways resulting in the breakdown of oligosaccharides, molecules with between two and (about) 20 monosaccharide residues connected by glycosidic linkages.

Identifier: GO:0009313
Synonyms: oligosaccharide breakdown; oligosaccharide catabolism; oligosaccharide degradation
Parent terms: is a oligosaccharide metabolic process; is a carbohydrate catabolic process
Child terms with annotated genes: disaccharide catabolic process (5)
Aspect: biological process
Evidence codes: IBA biological aspect of ancestor

Genes annotated directly (1):
- AMS1 (alpha-mannosidase): involved in, IBA

Further genes annotated to more specific terms (5):
- ATC1 (alpha,alpha-trehalase)
- CAALFM_C504940WA (uncharacterized protein)
- MAL2 (oligo-1,6-glucosidase IMA1)
- NTH1 (alpha,alpha-trehalase NTH1)
- SUC1 (transcription factor)
